HPAF-II
Homo sapiens, Harmonizome dataset COSMIC Cell Line Gene Mutation Profiles

Set type: cell line
Association: gene-cell line associations by mutation of gene in cell line
Measurement: gene mutation by data aggregation

Genes (262):
ABCE1, ACTL8, ADAMTS20, ADAMTS7, ADAMTSL2, ADGRF5, AHNAK2, AHRR, AIP, AJAP1, AMBN, AMOT, ANKRD26, APEH, APOB, APOBEC1, ATF6B, ATOH7, ATP4B, BCL9L, BIRC6, BRD1, CATSPERG, CCBE1, CCDC102A,
CCDC149, CCDC33, CCDC39, CCHCR1, CD68, CDCA2, CDKN2A, CEBPZ, CEP295, CEP43, CEP83, CHN2, CHRNA7, CLEC16A, CLIP1, CMKLR1, CNTN3, CNTNAP2, COL18A1, COL22A1, COL27A1, CSMD2, CTSB, CUTA, DCAF13,
DCHS2, DCP1B, DEK, DGKD, DGKG, DIAPH2, DNAH9, DPYS, ECD, ELP3, EME2, EPPK1, ERBIN, ERC2, EXOSC9, F2, FAHD2A, FAM149A, FAM169BP, FANCM, FAT3, FBXO15, FLG, FMN2, FOCAD,
FOXC2, GART, GIPC2, GKAP1, GLRX3, GNA13, GOLM2, GPR107, GPR149, GRIA1, GRK7, GUCY1A1, GUCY2D, HBS1L, HEPHL1, HERC1, HLA-C, HMCN1, HNF4G, HSPE1, IL5RA, INSL3, IQUB, ITGAL, ITGB7,
ITPRIPL1, JADE2, JUND, KALRN, KCNG1, KDM4E, KHSRP, KIAA1671, KLHL40, KRAS, KRT4, KRTAP5-4, LAMA4, LHX2, LILRB4, LIPH, LRCH3, LRFN5, LRIF1, LRP2, LRP4, LRRC37A3, LRRC8B, LRRTM4, MAN2B2,
MAP1LC3C, MAP2, MAP3K19, MAST4, MBD5, MCM8, MDC1, METTL9, MICAL2, MRTO4, MTCL1, MUC13, MUC17, MUC4, MYH13, MYL1, MYLK, MYO1B, NBPF10, NCOR2, NDRG1, NELL2, NES, NPHP1, OLIG3,
OPRD1, OR4C13, OR7G2, PACRGL, PALM2AKAP2, PCDH15, PCDHA6, PCDHGB2, PCNT, PCNX2, PCNX3, PDE6A, PDGFRB, PDK2, PEG10, PELP1, PFKM, PGAP3, PHF2, PIK3R4, PIKFYVE, PKD2L2, PLEC, PLEKHN1, PLXNB2,
PNKD, POLE, POLM, PPM1E, PPP2R2B, PRDM2, PRRT2, PSG6, PTK6, PXDNL, PXMP2, RANBP6, RASAL2, RBMS3, REG3A, RGL4, RIPK4, RNF150, RNF43, RNF44, RTF1, SCAF8, SCN5A, SCN9A, SCNM1,
SDR39U1, SELENOP, SEMA3C, SEPTIN5, SFRP2, SFSWAP, SH3GL3, SHCBP1, SIPA1L1, SLC17A4, SLC25A41, SLC29A4, SLC35A4, SLC4A8, SLC5A8, SLC9A8, SLF1, SNTG1, SPAG17, SPATA21, SPEF2, SRP72, ST6GALNAC5, STAC, STARD9,
SVEP1, SYNJ1, TENM4, TET2, TET3, TEX9, TGFBR1, TGM7, THBS2, TMEM41A, TNNI3K, TOMM20L, TP53, TRPV4, TTK, TTN, TTYH2, UNC80, URGCP, USH2A, USP21, USP9X, WDFY3, XIRP2, YBX1,
ZACN, ZBTB46, ZFHX2, ZFP2, ZFP36L2, ZNF106, ZNF141, ZNF208, ZNF665, ZNF716, ZNF804B, ZSCAN4
